inositol-1,3,4,5,6-pentakisphosphate 3-phosphatase activity
Homo sapiens, Gene Ontology annotations

Catalysis of the reaction: 1D-myo-inositol 1,3,4,5,6-pentakisphosphate + H2O = 1D-myo-inositol 1,4,5,6-tetrakisphosphate + phosphate.

Identifier: GO:0030351
Parent terms: is a inositol pentakisphosphate phosphatase activity
Aspect: molecular function
Evidence codes: IBA biological aspect of ancestor; IDA direct assay; IEA electronic annotation; TAS traceable author statement

Genes annotated directly (2):
- MINPP1 (multiple inositol-polyphosphate phosphatase 1): enables, IDA PMID:36589890; TAS; IBA; IEA
- PTEN (phosphatase and tensin homolog): enables, IDA PMID:11418101; IEA
